N-acylethanolamine metabolic process
Drosophila melanogaster, Gene Ontology annotations

The chemical reactions and pathways involving N-acylethanolamines. An N-acylethanolamine is an ethanolamine substituted at nitrogen by an acyl group.

Identifier: GO:0070291
Synonyms: N-acylethanolamine metabolism; NAE metabolic process; NAE metabolism
Parent terms: is a primary alcohol metabolic process
Aspect: biological process
Evidence codes: IBA biological aspect of ancestor

Genes annotated directly (1):
- CG14883 (uncharacterized protein): involved in, IBA
